# negative regulation of TOR signaling

Organism: Rattus norvegicus
Source: Gene Ontology annotations
Aspect: biological process
Evidence codes: IBA biological aspect of ancestor; IDA direct assay; IEA electronic annotation; IMP mutant phenotype; ISO sequence orthology; ISS sequence or structural similarity

Any process that stops, prevents, or reduces the frequency, rate or extent of TOR signaling.

Genes annotated directly (12):
- Bmal1 (basic helix-loop-helix ARNT like 1): involved in, ISS; ISO
- Cryba1 (crystallin, beta A1): involved in, IMP PMID:21993393
- Ddit4 (DNA-damage-inducible transcript 4): acts upstream of or within, ISO | involved in, IMP PMID:21368030; IBA; IEA; ISO
- Flcn (folliculin): acts upstream of or within, ISO | involved in, ISS
- Minar1 (membrane integral NOTCH2 associated receptor 1): involved in, IMP PMID:30080879; IBA; IEA; ISO
- Nprl3 (NPR3-like, GATOR1 complex subunit): involved in, IEA
- Prex1 (phosphatidylinositol-3,4,5-trisphosphate-dependent Rac exchange factor 1): involved in, IBA
- Prkaa1 (protein kinase AMP-activated catalytic subunit alpha 1): involved in, ISS; IEA; ISO
- Prkaa2 (protein kinase AMP-activated catalytic subunit alpha 2): involved in, ISS; ISO
- Sh3bp4 (SH3-domain binding protein 4): involved in, ISS; IBA; ISO
- Tsc1 (TSC complex subunit 1): involved in, IMP (occurs in hippocampal neuron) PMID:23435171; IBA; ISO
- Tsc2 (TSC complex subunit 2): acts upstream of or within, ISO | involved in, IDA PMID:12869586; IEA; ISO

Genes annotated directly: acts upstream of or within, ISO (4):
- Mtm1 (myotubularin 1)
- Epm2a (EPM2A glucan phosphatase, laforin)
- Hif1a (hypoxia inducible factor 1 subunit alpha)
- Fnip1 (folliculin interacting protein 1)

Genes annotated directly: involved in, ISO (7):
- Mirlet7f-1os (microRNA let7f-1, opposite strand)
- Sirt1 (sirtuin 1)
- Mirlet7f2 (microRNA let-7f-2)
- Tbc1d7 (TBC1 domain family, member 7)
- Mirlet7f-1 (microRNA let7f-1)
- Rps6ka1 (ribosomal protein S6 kinase A1)
- Ubr1 (ubiquitin protein ligase E3 component n-recognin 1)

Genes annotated directly: involved in, IEA; ISO (6):
Endog, Pdcd6, Deptor, Tmem127, Akt1s1, Ubr2

Genes annotated directly: involved in, IBA; ISO (4):
Gsk3a, Gsk3b, Mapkapk5, Tnfaip8l1

Further genes annotated to more specific terms (42):
- Alg13 (ALG13, UDP-N-acetylglucosaminyltransferase subunit)
- Atm (ATM serine/threonine kinase)
- Atxn3 (ataxin 3)
- Castor1 (cytosolic arginine sensor for mTORC1 subunit 1)
- Castor2 (cytosolic arginine sensor for mTORC1 subunit 2)
- Depdc5 (DEP domain containing 5, GATOR1 subcomplex subunit)
- Gabarap (GABA type A receptor-associated protein)
- Itfg2 (integrin alpha FG-GAP repeat containing 2)
- Kics2 (KICSTOR subunit 2)
- Kptn (kaptin (actin binding protein))
- Mapk3 (mitogen activated protein kinase 3)
- Nlk (nemo like kinase)
- Npc1 (NPC intracellular cholesterol transporter 1)
- Nprl2 (NPR2-like, GATOR1 complex subunit)
- Otud7b (OTU deubiquitinase 7B)
- Peli1 (pellino E3 ubiquitin protein ligase 1)
- Prkaca (protein kinase cAMP-activated catalytic subunit alpha)
- Prkacb (protein kinase cAMP-activated catalytic subunit beta)
- Psenen (presenilin enhancer gamma secretase subunit)
- Pten (phosphatase and tensin homolog)
- Rnf152 (ring finger protein 152)
- Rnf167 (ring finger protein 167)
- Rps6kb1 (ribosomal protein S6 kinase B1)
- Sar1a (secretion associated, Ras related GTPase 1A)
- Sar1b (secretion associated, Ras related GTPase 1B)
- Sesn1 (sestrin 1)
- Sesn2 (sestrin 2)
- Sesn3 (sestrin 3)
- Spaar (small regulatory polypeptide of amino acid response)
- Sting1 (stimulator of interferon response cGAMP interactor 1)
- Stk11 (serine/threonine kinase 11)
- Szt2 (SZT2 subunit of KICSTOR complex)
- Tbk1 (TANK-binding kinase 1)
- Tulp3 (TUB like protein 3)
- Ube2d1 (ubiquitin-conjugating enzyme E2D 1)
- Ube2n (ubiquitin-conjugating enzyme E2N)
- Ube2w (ubiquitin-conjugating enzyme E2W)
- Ube3a (ubiquitin protein ligase E3A)
- Usp7 (ubiquitin specific peptidase 7)
- Vhl (von Hippel-Lindau tumor suppressor)
- Ywhag (tyrosine 3-monooxygenase/tryptophan 5-monooxygenase activation protein, gamma)
- Ywhaz (tyrosine 3-monooxygenase/tryptophan 5-monooxygenase activation protein, zeta)

Identifier: GO:0032007
Synonyms: down regulation of TOR signaling pathway; down-regulation of TOR signaling pathway; downregulation of TOR signaling pathway; negative regulation of target of rapamycin signaling pathway; negative regulation of target of rapamycin signalling pathway; negative regulation of TOR signaling pathway
Parent terms: is a regulation of TOR signaling; is a negative regulation of intracellular signal transduction
Regulates: negatively regulates TOR signaling
Child terms with annotated genes: negative regulation of TORC2 signaling (3); negative regulation of TORC1 signaling (50)
